Organism: Homo sapiens
Source: miEAA, miRPathDB GO Biological process mature

microRNAs (13):
hsa-miR-615-3p, hsa-miR-92a-3p, hsa-miR-193b-3p, hsa-miR-519c-3p, hsa-miR-100-5p, hsa-miR-378a-3p, hsa-miR-16-5p, hsa-miR-15b-5p, hsa-miR-376c-3p, hsa-miR-15a-5p, hsa-miR-223-3p, hsa-miR-186-5p, hsa-miR-92a-1-5p

microRNA set: organelle localization
